# Prickle cell - Skin

Organism: Homo sapiens
Source: Enrichr library HuBMAP ASCTplusB augmented 2022
Set type: marker genes of a cell type
Resource: https://hubmapconsortium.github.io/ccf-asct-reporter/

Genes (100):
- ARG1 (arginase 1)
- HS3ST6 (heparan sulfate-glucosamine 3-sulfotransferase 6)
- LY6D (lymphocyte antigen 6 family member D)
- THEM5 (thioesterase superfamily member 5)
- KCNK7 (potassium two pore domain channel subfamily K member 7)
- CDHR1 (cadherin related family member 1)
- PYDC1 (pyrin domain containing 1)
- SPINK5 (serine peptidase inhibitor Kazal type 5)
- PLA2G4E (phospholipase A2 group IVE)
- ALOX12B (arachidonate 12-lipoxygenase, 12R type)
- RDH12 (retinol dehydrogenase 12)
- DSG1 (desmoglein 1)
- CALML5 (calmodulin like 5)
- CYP4F12 (cytochrome P450 family 4 subfamily F member 12)
- LCE1C (late cornified envelope 1C)
- SCNN1B (sodium channel epithelial 1 subunit beta)
- PGLYRP4 (peptidoglycan recognition protein 4)
- CYP4F22 (cytochrome P450 family 4 subfamily F member 22)
- DSC3 (desmocollin 3)
- ZBTB7C (zinc finger and BTB domain containing 7C)
- PGLYRP3 (peptidoglycan recognition protein 3)
- DEFB1 (defensin beta 1)
- KRT5 (keratin 5)
- BPIFC (BPI fold containing family C)
- CALML3 (calmodulin like 3)
- ZNF750 (zinc finger protein 750)
- LCE6A (late cornified envelope 6A)
- WFDC5 (WAP four-disulfide core domain 5)
- GSTA3 (glutathione S-transferase alpha 3)
- PLA2G4F (phospholipase A2 group IVF)
- LORICRIN (loricrin cornified envelope precursor protein)
- CLCA4 (chloride channel accessory 4)
- KPLCE (KPRP N-terminal and LCE C-terminal like protein)
- KRT77 (keratin 77)
- LIPN (lipase family member N)
- LCE2C (late cornified envelope 2C)
- FAM25A (family with sequence similarity 25 member A)
- EVPL (envoplakin)
- SBSN (suprabasin)
- LCE2B (late cornified envelope 2B)
- LGALS7 (galectin 7)
- ACER1 (alkaline ceramidase 1)
- POF1B (POF1B actin binding protein)
- PLA2G2F (phospholipase A2 group IIF)
- DMKN (dermokine)
- SCEL (sciellin)
- SDR9C7 (short chain dehydrogenase/reductase family 9C member 7)
- KLK11 (kallikrein related peptidase 11)
- PSAPL1 (prosaposin like 1)
- CASP14 (caspase 14)
- CWH43 (cell wall biogenesis 43 C-terminal homolog)
- AQP3 (aquaporin 3 (Gill blood group))
- LGALS7B (galectin 7B)
- TP63 (tumor protein p63)
- BNIPL (BCL2 interacting protein like)
- CERS3 (ceramide synthase 3)
- POU2F3 (POU class 2 homeobox 3)
- KRT10 (keratin 10)
- KLK8 (kallikrein related peptidase 8)
- TGM3 (transglutaminase 3)
- SERPINB5 (serpin family B member 5)
- LCE1B (late cornified envelope 1B)
- TGM5 (transglutaminase 5)
- MUCL1 (mucin like 1)
- FOXN1 (forkhead box N1)
- RP11-599B13.9
- LCE2D (late cornified envelope 2D)
- FLG2 (filaggrin 2)
- UNC93A (unc-93 homolog A)
- KRT2 (keratin 2)
- KRT1 (keratin 1)
- SERPINB12 (serpin family B member 12)
- SLURP1 (secreted LY6/PLAUR domain containing 1)
- CRCT1 (cysteine rich C-terminal 1)
- CDSN (corneodesmosin)
- DSC1 (desmocollin 1)
- TRIM29 (tripartite motif containing 29)
- SLC39A2 (solute carrier family 39 member 2)
- LY6G6C (lymphocyte antigen 6 family member G6C)
- SACK1C (scaffolding CK1 anchoring protein C)
- ASPRV1 (aspartic peptidase retroviral like 1)
- SPRR2E (small proline rich protein 2E)
- AADAC (arylacetamide deacetylase)
- KRTDAP (keratinocyte differentiation associated protein)
- CAPNS2 (calpain small subunit 2)
- SERPINA12 (serpin family A member 12)
- KPRP (keratinocyte proline rich protein)
- SPRR2G (small proline rich protein 2G)
- PKP1 (plakophilin 1)
- KRT78 (keratin 78)
- SDR16C5 (short chain dehydrogenase/reductase family 16C member 5)
- LIPM (lipase family member M)
- AADACL2 (arylacetamide deacetylase like 2)
- LCE1A (late cornified envelope 1A)
- HOPX (HOP homeobox)
- DAPL1 (death associated protein like 1)
- BBOX1 (gamma-butyrobetaine hydroxylase 1)
- ALDH3B2 (aldehyde dehydrogenase 3 family member B2)
- MAB21L4 (mab-21 like 4)
- LIPK (lipase family member K)
